Organism: Homo sapiens
Source: Rat Genome Database Pathway Ontology annotations
Evidence codes: EXP inferred from experiment

Genes annotated directly: EXP from SMPDB (23):
- SPHK2 (sphingosine kinase 2)
- UGCG (UDP-glucose ceramide glucosyltransferase)
- ARSA (arylsulfatase A)
- GALC (galactosylceramidase)
- CERK (ceramide kinase)
- ACER1 (alkaline ceramidase 1)
- SPTLC2 (serine palmitoyltransferase long chain base subunit 2)
- GBA1 (glucosylceramidase beta 1)
- ENPP7 (ectonucleotide pyrophosphatase/phosphodiesterase 7)
- NEU3 (neuraminidase 3)
- GLA (galactosidase alpha)
- KDSR (3-ketodihydrosphingosine reductase)
- GLB1 (galactosidase beta 1)
- PLPP1 (phospholipid phosphatase 1)
- GAL3ST1 (galactose-3-O-sulfotransferase 1)
- UGT8 (UDP glycosyltransferase 8)
- SGPL1 (sphingosine-1-phosphate lyase 1)
- DEGS2 (delta 4-desaturase, sphingolipid 2)
- ACER3 (alkaline ceramidase 3)
- SGPP2 (sphingosine-1-phosphate phosphatase 2)
- SGMS1 (sphingomyelin synthase 1)
- B4GALT6 (beta-1,4-galactosyltransferase 6)
- SPTLC1 (serine palmitoyltransferase long chain base subunit 1)

Pathway: Gaucher's disease pathway
Gaucher's disease is caused by defective sphingolipid metabolism and accumulation of glucosylceramide in the brain and other tissues.
Identifier: PW:0001454
Synonyms: acid beta-glucosidase deficiency pathway; Gaucher disease pathway; glocucerebrosidase deficiency pathway; glucosylceramide beta-glucosidase deficiency pathway; kerasin thesaurismosis pathway; lipoid histiocytosis (kerasin type) pathway
Parent terms: is a sphingolipidosis pathway
